Organism: Homo sapiens
Source: Probes & Drugs

Targets (57):
- ABCB1 (ATP binding cassette subfamily B member 1): biochemical pActivity 4.53
- ABCB11 (ATP binding cassette subfamily B member 11): biochemical pActivity 4.38; cellular pActivity 4.38
- ABCC1 (ATP binding cassette subfamily C member 1 (ABCC1 blood group)): cellular pActivity 4.91
- ABCC3 (ATP binding cassette subfamily C member 3): cellular pActivity 4.18
- ABCC4 (ATP binding cassette subfamily C member 4 (PEL blood group)): cellular pActivity 5.24
- ADORA3 (adenosine A3 receptor): biochemical pActivity 5.16
- AKR1B1 (aldo-keto reductase family 1 member B): biochemical pActivity 5.22
- AKR1C1 (aldo-keto reductase family 1 member C1): biochemical pActivity 4.02
- AKR1C2 (aldo-keto reductase family 1 member C2): biochemical pActivity 4.3; cellular pActivity 5.05
- AKR1C3 (aldo-keto reductase family 1 member C3): inhibitor; biochemical pActivity 5.39; cellular pActivity 5.26
- AKR1C4 (aldo-keto reductase family 1 member C4): biochemical pActivity 4.27
- ALB (albumin): biochemical pActivity 6.16
- ALOX5 (arachidonate 5-lipoxygenase): biochemical pActivity 5.16
- AR (androgen receptor): cellular pActivity 9.85
- CHRM1 (cholinergic receptor muscarinic 1): cellular pActivity 4.8
- CXCL8 (C-X-C motif chemokine ligand 8): biochemical pActivity 7.3
- CYP1A2 (cytochrome P450 family 1 subfamily A member 2): biochemical pActivity 4.7
- CYP2C9 (cytochrome P450 family 2 subfamily C member 9): biochemical pActivity 4.7
- CYP2D6 (cytochrome P450 family 2 subfamily D member 6 (gene/pseudogene)): biochemical pActivity 4.8
- DHRS9 (dehydrogenase/reductase 9): biochemical pActivity 4.85
- EIF2AK2 (eukaryotic translation initiation factor 2 alpha kinase 2): inducer
- FBXO3 (F-box protein 3): biochemical pActivity 4.65
- GLO1 (glyoxalase I): inhibitor; biochemical pActivity 4.62
- GPR17 (G protein-coupled receptor 17): cellular pActivity 4.54
- HIF1A (hypoxia inducible factor 1 subunit alpha): biochemical pActivity 5.1
- HTR2B (5-hydroxytryptamine receptor 2B): cellular pActivity 4.44
- KDM4E (lysine demethylase 4E): biochemical pActivity 5.0
- LMNA (lamin A/C): biochemical pActivity 4.95
- MAPT (microtubule associated protein tau): biochemical pActivity 4.7
- MT-CO2 (mitochondrially encoded cytochrome c oxidase II): biochemical pActivity 6.21; cellular pActivity 7.16
- MTOR (mechanistic target of rapamycin kinase): cellular pActivity 5.33
- NAPRT (nicotinate phosphoribosyltransferase): biochemical pActivity 9.82
- NOS2 (nitric oxide synthase 2): biochemical pActivity 4.6; cellular pActivity 4.66
- NPSR1 (neuropeptide S receptor 1): biochemical pActivity 5.8
- PLA2G2A (phospholipase A2 group IIA): inhibitor
- PMP22 (peripheral myelin protein 22): biochemical pActivity 4.07
- PON1 (paraoxonase 1): biochemical pActivity 4.01
- PPARA (peroxisome proliferator activated receptor alpha): agonist
- PPARG (peroxisome proliferator activated receptor gamma): activator, partial agonist; biochemical pActivity 7.38; cellular pActivity 4.3
- PTGDR2 (prostaglandin D2 receptor 2): agonist, other; biochemical pActivity 6.9; cellular pActivity 6.2
- PTGDS (prostaglandin D2 synthase): biochemical pActivity 6.3
- PTGER2 (prostaglandin E receptor 2): biochemical pActivity 7.69
- PTGER3 (prostaglandin E receptor 3): biochemical pActivity 7.13
- PTGES (prostaglandin E synthase): cellular pActivity 4.39
- PTGR2 (prostaglandin reductase 2): inhibitor
- PTGS1 (prostaglandin-endoperoxide synthase 1): inhibitor; biochemical pActivity 8.0; cellular pActivity 6.3; drug target
- PTGS2 (prostaglandin-endoperoxide synthase 2): inhibitor; biochemical pActivity 8.0; cellular pActivity 6.3; drug target
- RORC (RAR related orphan receptor C): biochemical pActivity 4.9
- SLC22A6 (solute carrier family 22 member 6): cellular pActivity 5.52
- SLC22A8 (solute carrier family 22 member 8): cellular pActivity 5.22
- SLC46A1 (solute carrier family 46 member 1): inhibitor
- SLC6A3 (solute carrier family 6 member 3): biochemical pActivity 4.77
- SLCO1B1 (solute carrier organic anion transporter family member 1B1): biochemical pActivity 8.7; cellular pActivity 4.94
- SLCO1B3 (solute carrier organic anion transporter family member 1B3): cellular pActivity 4.4
- TBXA2R (thromboxane A2 receptor): cellular pActivity 4.55
- TBXAS1 (thromboxane A synthase 1): biochemical pActivity 7.0
- XDH (xanthine dehydrogenase): biochemical pActivity 4.07

Compound: INDOMETHACIN
